Organism: Homo sapiens
Source: Harmonizome dataset GO Biological Process Annotations
Set type: biological process
Association: gene-biological process associations from curated gene annotations
Measurement: association by literature curation

Genes (58):
ADCYAP1R1 ADRA1B AKT1 AKT2 ARNT ARPP19 BAD C1QTNF2 DUSP12 DYRK2 ENTPD5 EPM2AIP1 FOXO1 GAPDHS GCG GCK GCKR GPD1 GPER1 GPLD1 HIF1A HRH1 HTR2A IGF1 IGF2
INS INSR IRS1 IRS2 KAT2A KAT2B LHCGR MAS1 MLXIPL P2RX7 P2RY1 PFKFB1 PFKFB2 PHKG2 PMAIP1 POU1F1 PPARA PPARGC1A PPP1R3G PPP4R3A PPP4R3B PRKAA1 PRKAA2 PRKCE PTH
PTH1R PTPN2 SNCA SORBS1 SRC STK11 TCF7L2 WDR5

Gene list: positive regulation of cellular carbohydrate metabolic process
Any process that increases the rate, extent or frequency of the chemical reactions and pathways involving carbohydrates, any of a group of organic compounds based of the general formula Cx(H2O)y, as carried out by individual cells. (Gene Ontology, GO_0010676)
Link: http://amigo.geneontology.org/amigo/term/GO:0010676
